Organism: Homo sapiens
Source: ChEA3 tissue library, all tissues
Content: genes co-expressed with the factor in samples of this tissue

Co-expressed genes (300):
RP11-349G13.1, PPP1R3E, CBX5, TRO, KCNH7, GNPDA2, PRMT9, BNIP3P41, ELP2, OSGEPL1, RPS2P41, BCAS2P2, IREB2, RP11-709A23.2, HNRNPC, KANSL2, MRPS35, CIAO1, XRCC5, ELP3, CERS5, RIMBP3B, CCDC144NL, USP11, GSTA4,
PACC1, BRD3, HNRNPDL, ST8SIA6, NUDT3, RBBP4, NONO, PAPSS1, CXADR, SETBP1, MLLT11, GPN1, ACTG1P1, AC112497.1, PPP2R1A, KDM5B, NREP, RP11-599J14.2, PAFAH1B3, YWHAQ, SLC6A15, ZNF548, RSPRY1, HNRNPA1, FUBP1,
MAGED4B, ARHGAP32, SPDYE11, TEX10, MACROH2A2, SSBP2, OGFOD1, LDHB, CRMP1, SRSF6, GPRASP2, CSE1L, LRRC8B, RTN1, CEP170, CLEC4C, CKAP5, NFRKB, NUDT21, RTN3, APEX1, GDI2, RCBTB1, ZNF780B, SP9,
ATXN10, CD200, PDIK1L, BCAT1, PRMT5, PAPOLG, DNM1L, IST1, MORF4L1, MAGED2, IPO5, SMARCE1, CDC23, SBNO1, ATP5F1B, AASDHPPT, BMS1P4, NAA16, FNBP1L, OSBPL9, SOX4, BLM, SRSF2, CDCA7, RWDD4,
SPDYE21, SIAH1, VBP1, SNRPN, SLC25A36, TUT4, JPT1, SPAST, RPRD1A, EIF3L, NAP1L4, MED23, RBFOX2, ZNF286B, HSF2, CTC-260E6.9, STX18, STRAP, GOPC, FDFT1, NCBP2, SRP9, UBE2V2, MKRN3, JAKMIP2,
CIAPIN1P, PDZD11, PCBD2, TEC, ZSCAN26, RBM41, BMERB1, NUDT16L2P, ELOVL6, GRIA3, SRR, CAPRIN1, ILF2, RP11-627K11.3, GDAP1, TXNDC16, HPS4, PTBP2, ZFR, WDR3, VDAC2, G3BP2, ZNF714, RP5-935K16.2, CRKL,
PJA1, NAP1L3, BNIP3P11, ZNF462, SUCLA2, MAGED1, CTD-3018O17.6, POLR2B, YTHDF2, FEZ1, DTD1, DPYSL2, METTL3, RRAGB, FKBP4P1, SMYD4, DROSHA, ATAD1, ZCCHC4, ZNF107, LETM1P2, PAFAH1B2, MOB4, SUPT16H, USP10,
RUSC2, INTS14, ZNF852, RNF138, PHC1, LRP8, BMS1, ZNF680, TUB, MSH6, NUP93, ZNF484, SINHCAF, CFAP20, WDR41, DHX9, DHX57, EXOC2, C12orf71, CRBN, DPF2, SMUG1, EIF1B, RO60, ABCE1,
PUM2, BUB1B, SMARCAD1, PAICS, ACTG1P18, MSH2, ALG10B, ROBO2, BLCAP, TSR1, DLX1, CCT2, EIF4G2, SLC19A2, APTX, BEND4, SEPTIN14P12, WDR36, ZNF84, C5orf22, CDC20P1, USP22, COPS3, TOPBP1, NUDT11,
DHX29, MORF4L2, HDAC2, SOX11, NUP155, TUBB2BP1, DDX5, PARP1, ZNF43, ATF7IP, RIMKLB, CTC-559E9.6, TTK, UNGP3, FARSB, LNX2, ZNF253, SCML2, OGT, CCT8, SQLE, CYP2R1, MAD2L2, ZNF627, PTGES3,
IMMT, TMEM35A, TDH, MARCHF7, WDR47, LDB2, ARMC1, BBS2, HNRNPR, TET1, ADD2, ATAT1, ZNF512, RAD1, CASP2, CSNK2A1, RBMX, RBM4B, KLF7P1, TIA1, KLHL28, REEP1, CKAP2, TTC5, ZNF708,
CEP57L1, TRAPPC11, PSIP1, TUBB, NAE1, ANAPC7, ZNF138, PDE1A, TOMM20L, SLC7A3, TCF4, LRRC58, GNG2, SHPRH, DCX, MTF2, UTP14C, G2E3, HSP90AB1, DDIAS, ZNF770, SF3A3, TPGS2, DNAJC8, FBXO21

Transcription factor: HMG20A (high mobility group 20A)
